Transcription factor: RUNX3 (RUNX family transcription factor 3)
Species: Homo sapiens
Database: ChEA3 tissue library, innate immunity
Content: genes co-expressed with the factor in samples of this tissue

Co-expressed genes (300):
SMAD7 NAPA TICAM1 SHFL RNF31 DHX58 RELA ARID5A TRIM26 BCL3 ABTB2 PML STAT5A GPR132 TSPAN33 ZBTB42 TRADD CCDC71L SPINDOC PHF11 ATF5 STX5 PI4K2B ELF4 PTGIR
TRAF1 TRIP10 HERC6 RIPK1 TDRD7 RNF19B NFKB1 NECTIN2 CGAS RP11-274B21.3 SOCS1 IGFBP4 ANKLE2 OTUD5 ISG20 CCDC9 CDK9 NOD1 N4BP2L1 RBM22 CASP7 ELL RELB SLC25A28 SLAMF7
PDGFRL MX2 USP18 RBCK1 CFLAR IL27 ITPKC SNAI1 SYTL3 OGFR ANTXR2 NFKB2 LRRC32 GTPBP1 ANO7L1 BCL2L1 SMG9 BAG1 LHX2 IFI35 TMPRSS13 ACOX3 OSR2 UNC93B1 TRIM25
PARP12 ATP10A NR4A3 RDH14 MED25 MASTL ZNFX1 IL10 GMEB2 IL7 APOL2 ADA CNP R3HDM4 SMIM3 GPR160 SERPINB9 PTPN1 TJP2 FPGS EHD4 NBL1 SPATA2 CEBPD LMF2
APOL1 NDST2 DUSP5 CD40 HAPLN3 TNFSF9 ARAF LACTB HERC5 CYP7B1 RND1 YJU2 EPSTI1 RFTN1 HELZ2 ZFYVE28 IL15RA TMEM106A SERPINB1 UBE2Z HESX1 ADAP1 RP11-726G1.1 CHST7 SLC9A8
TENT2 NUP62 NFKBIE CYRIA IL4R RHCG SLAMF1 SSTR2 FKRP ELK1 ZNF513 PARP10 IFNAR2 WBP4 TMEM51 GADD45B UBE2F TRMT44 PTX3 C11orf68 IL1R1 CLCF1 PANX1 STAT4 GTF2B
MOV10 TNFAIP8 ZBTB22 DCP1A KLF9 SBNO2 RP11-274B21.12 IL15 ETV3 CMPK2 IL1RN NOCT CNOT11 RP11-574K11.31 ZNF784 DNAJB6 CHMP4B TRIM11 RUBCN SCN1B CTNNBL1 RTP4 SELENOO TIPARP FFAR3
ZNF707 CDKN1A ADIRF CSRNP1 PRPF3 OXTR NINJ1 PHF19 ACOD1 TJAP1 TMEM123 BAZ1A MGAM RAD9A MEFV ABRAXAS2 EMD UBE2S CDCA4 OASL DUSP2 MX1 ETV6 TNFAIP3 IFI44
ICAM1 WDR86 WHAMM MAMLD1 MAP3K8 CD274 SOCS2 IRF5 KCNQ1 SPHK1 OAS2 SPSB1 ABCD1 IGF1 PLAGL1 ALG2 PGM5 TICAM2 HLX CYP21A2 PRR5 DYNLT1 LYSMD4 SP100 THAP3
NCOA7 STK24 BATF2 IFIH1 NEURL3 IKBKG STK40 GNRH2 STARD5 LITAF ZC3HAV1 RP11-465B22.3 JUNB DNAAF1 C2orf76 TNFAIP2 STRIP2 PIM3 CC2D1B SLCO3A1 GGN IL10RA MUC1 PNPT1 MOB3C
RIGI NIPAL4 GNG5 ZNF277 CH507-9B2.1 FAM186B KISS1R MED15 MGAT2 ERO1B CCR7 MAD2L1BP RBBP8 ARL5B MRPS24 REXO1 FHL3 DYRK3 SP140L ELK3 CREM ETV7 SOCS3 RP11-234B24.6 RTCB
DUSP22 REC8 EHD1 TMEM63B CFAP99 SPMIP4 HES4 ZNF598 BMP6 FIZ1 ELL2 PIK3R5 BATF3 MCOLN2 ZNF787 RAB4B ACOT9 C17orf67 DNPEP PRCC RIPOR3 HCG4P11 IFIT3 SAP30BP ANKRD33B
